# nuclear transport

Organism: Homo sapiens
Source: Gene Ontology annotations
Aspect: biological process
Evidence codes: IEA electronic annotation; IMP mutant phenotype

The directed movement of substances into, out of, or within the nucleus.

Genes annotated directly (4):
- HCLS1 (hematopoietic cell-specific Lyn substrate 1): involved in, IMP (has input LEF1) PMID:23001182
- RANBP17 (RAN binding protein 17): involved in, IEA
- XPO4 (exportin 4): involved in, IEA
- XPO7 (exportin 7): involved in, IEA

Further genes annotated to more specific terms (213):
AAAS ADAR AGFG1 AHCTF1 AKIRIN2 ALYREF ANKLE1 ANP32A ANP32CP APPL1 APPL2 ASF1A ASF1B ATF2 ATXN1 BCL3 BUD23 CALR CASC3 CBLB CCHCR1 CDAN1 CDKN1A CDKN1B CETN2
CETN3 CFL1 CHP1 CHTOP CITED1 CSE1L DDX19A DDX19B DDX25 DDX39A DDX39B DESI1 E2F3 EGR2 EIF4A3 EIF4E EIF4ENIF1 EIF6 ELAVL1 ENY2 ERH ERVK-6 FAM53A FAM53B FAM53C
FMR1 FYTTD1 GCKR GLE1 GPN1 GPN3 HEATR3 HIKESHI HNRNPA1 HNRNPA2B1 IL33 IPO11 IPO13 IPO4 IPO5 IPO7 IPO8 IPO9 IWS1 KPNA1 KPNA2 KPNA3 KPNA4 KPNA5 KPNA6
KPNA7 KPNB1 LSG1 LTV1 LUZP4 LZTS2 MAGOH MAGOHB MALT1 MCM3AP MMP12 NCBP1 NCBP2 NCBP2L NCBP3 NDC1 NEMF NMD3 NOP9 NOTCH1 NPAP1 NPM1 NUP107 NUP133 NUP153
NUP155 NUP160 NUP188 NUP205 NUP210 NUP214 NUP35 NUP37 NUP42 NUP43 NUP50 NUP54 NUP58 NUP62 NUP62CL NUP85 NUP88 NUP93 NUP98 NUTF2 NXF1 NXF2 NXF3 NXF5 NXT1
NXT2 PABPN1 PCID2 PHAX PHB2 PKD1 POLDIP3 POM121 POM121B POM121C POM121L2 PPP1R10 PRICKLE1 PTTG1IP RAE1 RAN RANBP1 RANBP2 RANBP3 RANBP3L RANBP6 RANGAP1 RBM15B RBM33 RBM8A
RGPD1 RGPD2 RGPD3 RGPD4 RGPD5 RGPD8 RGS14 RITA1 RPAIN RPL23 RPS15 RSRC1 SARNP SDAD1 SEC13 SEH1L SEM1 SFN SIRT6 SMG1 SMG5 SMG6 SMG7 SMURF1 SNUPN
SPRN SQSTM1 SRSF3 SSB STAT3 STK3 STK4 STRADA STRADB SYK TERT TGFB1 THOC1 THOC2 THOC3 THOC5 THOC6 THOC7 TMCO6 TNPO1 TNPO2 TNPO3 TPR TRAF3IP2 TSC2
UBE2I UPF1 UPF2 WASHC4 XPO1 XPO5 XPO6 XPOT YTHDC1 ZC3H11A ZC3H11B ZC3H11C ZC3H11D

Identifier: GO:0051169
Synonyms: nucleus transport
Parent terms: is a intracellular transport
Child terms with annotated genes: nucleocytoplasmic transport (216)
